Organism: Candida dubliniensis CD36
Source: Gene Ontology annotations
Aspect: molecular function
Evidence codes: IEA electronic annotation

Genes annotated directly (1):
- YMX6 (Ymx6p): enables, IEA

Further genes annotated to more specific terms (4):
- CD36_35150 (uncharacterized protein)
- NDH51 (Ndh51p)
- FESUR1 (Fesur1p)
- ALI1 (Ali1p)

GO term: NADH dehydrogenase activity
Catalysis of the reaction: NADH + H+ + acceptor = NAD+ + reduced acceptor.
Identifier: GO:0003954
Parent terms: is a oxidoreductase activity, acting on NAD(P)H
Child terms with annotated genes: NADH dehydrogenase (ubiquinone) activity (4)
